Set: MP_INCREASED_ADIPOCYTE_GLUCOSE_UPTAKE
Species: Mus musculus
Database: MSigDB 2026.2.Mm, Mammalian Phenotype Ontology
Description: increased ability of adipocytes to take in glucose
Exact source: MP:0030016

Members (23):
- Foxa3 (forkhead box A3)
- Pparg (peroxisome proliferator activated receptor gamma)
- Fabp5 (fatty acid binding protein 5, epidermal)
- Prkca (protein kinase C, alpha)
- Nr1d1 (nuclear receptor subfamily 1, group D, member 1)
- Ins2 (insulin II)
- Ank2 (ankyrin 2, brain)
- Jmjd8 (jumonji domain containing 8)
- E2f1 (E2F transcription factor 1)
- Tlr2 (toll-like receptor 2)
- Bbs12 (Bardet-Biedl syndrome 12)
- Npy1r (neuropeptide Y receptor Y1)
- Crtc2 (CREB regulated transcription coactivator 2)
- Trip10 (thyroid hormone receptor interactor 10)
- Abhd6 (abhydrolase domain containing 6)
- Pik3r1 (phosphoinositide-3-kinase regulatory subunit 1)
- Gatm (glycine amidinotransferase (L-arginine:glycine amidinotransferase))
- Mark2 (MAP/microtubule affinity regulating kinase 2)
- Tbc1d4 (TBC1 domain family, member 4)
- Acot11 (acyl-CoA thioesterase 11)
- Ehd2 (EH-domain containing 2)
- Ptpn11 (protein tyrosine phosphatase, non-receptor type 11)
- Itprid2 (ITPR interacting domain containing 2)
